Compound: CMX990
Species: Homo sapiens
Database: Probes & Drugs

Targets (6):
- CTSB (cathepsin B): biochemical pActivity 5.37
- CTSK (cathepsin K): biochemical pActivity 7.0
- CTSL (cathepsin L): biochemical pActivity 5.8
- CTSS (cathepsin S): biochemical pActivity 6.16
- CTSV (cathepsin V): biochemical pActivity 6.7
- REP: biochemical pActivity 7.63
